Organism: Gallus gallus
Source: Gene Ontology annotations
Aspect: molecular function
Evidence codes: IEA electronic annotation; ISA sequence alignment; ISM sequence model; ISS sequence or structural similarity

Genes annotated directly (3):
- TGFB2: enables, ISS; IEA; ISA PMID:10401723
- TGFB3: enables, IEA; ISS
- TGFBR2: enables, ISS; ISM PMID:12589747

GO term: type III transforming growth factor beta receptor binding
Binding to a type III transforming growth factor beta receptor.
Identifier: GO:0034714
Synonyms: TGF-beta type III binding; transforming growth factor beta receptor type III binding; type IIII TGF-beta binding
Parent terms: is a transforming growth factor beta receptor binding
